GO term: G protein-coupled acetylcholine receptor signaling pathway
Species: Sus scrofa
Database: Gene Ontology annotations
Description: A G protein-coupled receptor signaling pathway initiated by a ligand binding to an acetylcholine receptor on the surface of a target cell, and ends with regulation of a downstream cellular process, e.g. transcription.
Identifier: GO:0007213
Synonyms: acetylcholine receptor signalling, muscarinic pathway; G-protein coupled acetylcholine receptor signaling pathway; muscarinic acetylcholine receptor signaling pathway
Parent terms: is a G protein-coupled receptor signaling pathway; is a acetylcholine receptor signaling pathway
Child terms with annotated genes: adenylate cyclase-inhibiting G protein-coupled acetylcholine receptor signaling pathway (7); phospholipase C-activating G protein-coupled acetylcholine receptor signaling pathway (2)
Aspect: biological process
Evidence codes: IEA electronic annotation; IMP mutant phenotype; ISS sequence or structural similarity

Genes annotated directly (6):
- CHRM1 (cholinergic receptor muscarinic 1): involved in, IMP (occurs in pinealocyte) PMID:12196552
- CHRM2 (cholinergic receptor muscarinic 2): involved in, IEA; ISS
- CHRM3 (cholinergic receptor muscarinic 3): involved in, IEA; ISS
- GNA11 (G protein subunit alpha 11): involved in, ISS (occurs in pinealocyte)
- GNAQ (G protein subunit alpha q): involved in, ISS (occurs in pinealocyte)
- RGS10 (regulator of G protein signaling 10): involved in, IEA

Further genes annotated to more specific terms (5):
- CHRM4 (cholinergic receptor muscarinic 4)
- ITPR1 (inositol 1,4,5-trisphosphate receptor type 1)
- CHRM5 (cholinergic receptor muscarinic 5)
- OPRM1 (opioid receptor mu 1)
- HRH3 (histamine receptor H3)
